GO term: DNA replication-dependent chromatin assembly
Species: Xenopus laevis
Database: Gene Ontology annotations
Description: The formation of nucleosomes on newly synthesized DNA, coupled to strand elongation.
Identifier: GO:0006335
Parent terms: is a chromatin organization
Aspect: biological process
Evidence codes: IEA electronic annotation; IMP mutant phenotype; ISS sequence or structural similarity

Genes annotated directly (8):
- chaf1a.L (chromatin assembly factor 1 subunit A L homeolog): acts upstream of or within, IMP PMID:14718166; ISS
- chaf1a.S (chromatin assembly factor 1 subunit A S homeolog): acts upstream of or within, ISS
- chaf1b.L (chromatin assembly factor 1 subunit B L homeolog): acts upstream of or within, IEA
- hira.S (histone cell cycle regulator S homeolog): acts upstream of or within, IMP PMID:14718166
- nap1l1.L (nucleosome assembly protein 1 like 1 L homeolog): acts upstream of or within, IMP PMID:15928086
- nap1l1.S (nucleosome assembly protein 1 like 1 S homeolog): acts upstream of or within, IMP PMID:15928086
- rbbp4.L (retinoblastoma binding protein 4 L homeolog): acts upstream of or within, ISS
- rbbp4.S (retinoblastoma binding protein 4 S homeolog): acts upstream of or within, ISS
